# Abnormal circulating creatinine concentration

Organism: Homo sapiens
Source: Human Phenotype Ontology gene annotations

An abnormal concentration of creatinine in the blood.

Genes in whose patients this phenotype was looked for and not seen (3):
- GATM : AGAT deficiency (OMIM:612718, 0/2)
- GRHPR (glyoxylate and hydroxypyruvate reductase): primary hyperoxaluria type 2 (OMIM:260000, 0/1)
- LMNA (lamin A/C): familial partial lipodystrophy, Dunnigan type (OMIM:151660, 0/6)

Further genes annotated to more specific terms (63):
- ADAMTS13 (ADAM metallopeptidase with thrombospondin type 1 motif 13)
- ALG5 (ALG5 dolichyl-phosphate beta-glucosyltransferase)
- ALG8 (ALG8 alpha-1,3-glucosyltransferase)
- ALG9 (ALG9 alpha-1,2-mannosyltransferase)
- APRT (adenine phosphoribosyltransferase)
- AVPR2 (arginine vasopressin receptor 2)
- BICC1 (BicC family RNA binding protein 1)
- C1GALT1C1 (C1GALT1 specific chaperone 1)
- C3 (complement C3)
- CC2D2A (coiled-coil and C2 domain containing 2A)
- CCND1 (cyclin D1)
- CD46 (CD46 molecule)
- CFB (complement factor B)
- CFH (complement factor H)
- CFHR1 (complement factor H related 1)
- CFHR3 (complement factor H related 3)
- CFI (complement factor I)
- CLDN16 (claudin 16)
- COQ7 (coenzyme Q7, hydroxylase)
- CORIN (corin, serine peptidase)
- CPT2 (carnitine palmitoyltransferase 2)
- CTNS (cystinosin, lysosomal cystine transporter)
- DBH (dopamine beta-hydroxylase)
- DNAJB11 (DnaJ heat shock protein family (Hsp40) member B11)
- EEFSEC (eukaryotic elongation factor, selenocysteine-tRNA specific)
- ELP1 (elongator acetyltransferase complex subunit 1)
- FAM20A (FAM20A golgi associated secretory pathway pseudokinase)
- FAN1 (FANCD2 and FANCI associated nuclease 1)
- FLT1 (fms related receptor tyrosine kinase 1)
- GALNT2 (polypeptide N-acetylgalactosaminyltransferase 2)
- GAMT (guanidinoacetate N-methyltransferase)
- GANAB (glucosidase II alpha subunit)
- GATM (glycine amidinotransferase)
- HBB (hemoglobin subunit beta)
- HNF1B (HNF1 homeobox B)
- HOXA13 (homeobox A13)
- HPRT1 (hypoxanthine phosphoribosyltransferase 1)
- IFT140 (intraflagellar transport 140)
- IFT56 (intraflagellar transport 56)
- INVS (inversin)
- MLIP (muscular LMNA interacting protein)
- MRPS7 (mitochondrial ribosomal protein S7)
- MUC1 (mucin 1, cell surface associated)
- NEK8 (NIMA related kinase 8)
- NFE2L2 (NFE2 like bZIP transcription factor 2)
- NPHP1 (nephrocystin 1)
- NT5E (5'-nucleotidase ecto)
- PAX2 (paired box 2)
- PKD1 (polycystin 1, transient receptor potential channel interacting)
- PKD2 (polycystin 2, transient receptor potential cation channel)
- PLD4 (phospholipase D family member 4)
- PSKH1 (protein serine kinase H1)
- SEC61A1 (SEC61 translocon subunit alpha 1)
- SLC22A12 (solute carrier family 22 member 12)
- SLC41A1 (solute carrier family 41 member 1)
- SLC4A1 (solute carrier family 4 member 1 (Diego blood group))
- SLC4A2 (solute carrier family 4 member 2)
- STOX1 (storkhead box 1)
- THBD (thrombomodulin)
- TMEM260 (transmembrane protein 260)
- TREX1 (three prime repair exonuclease 1)
- UMOD (uromodulin)
- WDR19 (WD repeat domain 19)

Identifier: HP:0012100
Synonyms: Abnormal blood creatinine level; Abnormal circulating creatinine level; Creatinine levels abnormal
Parent terms: is a Abnormal circulating nitrogen compound concentration
Child terms with annotated genes: Elevated circulating creatinine concentration (56); Decreased serum creatinine (7)
